Phenotype: hormone activity
Species: Danio rerio
Database: ZFIN single-gene phenotypes, by affected structure or process
Description: The action characteristic of a hormone, any substance formed in very small amounts in one specialized organ or group of cells and carried (sometimes in the bloodstream) to another organ or group of cells in the same organism, upon which it has a specific regulatory action. The term was originally applied to agents with a stimulatory physiological action in vertebrate animals (as opposed to a chalone, which has a depressant action). Usage is now extended to regulatory compounds in lower animals and plants, and to synthetic substances having comparable effects; all bind receptors and trigger some biological process.
Identifier: GO:0005179
Parent terms: is a receptor ligand activity
Aspect: molecular function

Genes whose perturbation gives this phenotype (1):
- tnnt2a (troponin T type 2a (cardiac)): (decreased occurrence) WT + MO3-tnnt2a ZDB-PUB-110124-3
